# urea transport

Organism: Candida tropicalis MYA-3404
Source: Gene Ontology annotations
Aspect: biological process
Evidence codes: IEA electronic annotation

The directed movement of urea into, out of or within the cell. Urea is the water-soluble compound H2N-CO-NH2.

Genes annotated directly (1):
- DUR3 (Dur3p): acts upstream of or within, IEA

Identifier: GO:0015840
Parent terms: is a one-carbon compound transport; is a nitrogen compound transport
